Organism: Homo sapiens
Source: miEAA, NPInter mature

microRNAs (2):
- hsa-miR-136-3p
- hsa-miR-615-3p

microRNA set: NAF1
